# protein-disulfide reductase (NAD(P)) activity (GO:0047134)

Organism: Homo sapiens
Source: miEAA, GO Annotations indirect mature

microRNAs (77):
hsa-miR-6744-3p, hsa-miR-6882-5p, hsa-miR-137-3p, hsa-miR-3121-3p, hsa-miR-96-5p, hsa-miR-5582-3p, hsa-miR-548x-3p, hsa-miR-27b-5p, hsa-miR-3185, hsa-miR-6783-3p, hsa-miR-548e-5p, hsa-miR-889-5p, hsa-miR-222-3p, hsa-miR-548am-3p, hsa-miR-610, hsa-miR-1301-3p, hsa-miR-548aj-3p, hsa-miR-4662a-5p, hsa-miR-324-5p, hsa-miR-4707-3p, hsa-miR-6852-5p, hsa-miR-5696, hsa-miR-19a-3p, hsa-miR-125a-3p, hsa-miR-548aq-3p,
hsa-miR-149-5p, hsa-miR-4328, hsa-let-7f-2-3p, hsa-miR-4286, hsa-miR-4744, hsa-miR-1185-1-3p, hsa-miR-548ae-3p, hsa-miR-1343-3p, hsa-miR-548b-3p, hsa-miR-141-3p, hsa-miR-548j-3p, hsa-miR-1185-2-3p, hsa-miR-4758-3p, hsa-miR-324-3p, hsa-miR-4646-3p, hsa-miR-5699-5p, hsa-miR-548az-5p, hsa-miR-18a-3p, hsa-miR-1913, hsa-miR-6742-3p, hsa-miR-5683, hsa-miR-4433b-5p, hsa-miR-4757-5p, hsa-miR-302c-5p, hsa-miR-4433a-5p,
hsa-miR-6506-5p, hsa-miR-548t-5p, hsa-miR-548c-3p, hsa-miR-200a-3p, hsa-miR-548ah-3p, hsa-miR-3646, hsa-miR-548at-5p, hsa-miR-619-5p, hsa-miR-186-5p, hsa-miR-19b-3p, hsa-miR-3133, hsa-miR-181a-2-3p, hsa-miR-552-5p, hsa-miR-6878-3p, hsa-miR-6509-3p, hsa-miR-20a-5p, hsa-miR-3189-5p, hsa-miR-570-3p, hsa-miR-6507-3p, hsa-miR-6838-3p, hsa-miR-3143, hsa-miR-4729, hsa-miR-6835-3p, hsa-miR-212-5p, hsa-miR-6882-3p,
hsa-miR-6845-3p, hsa-miR-548n
